# ILsoVL

Organism: Caenorhabditis elegans
Source: Alliance of Genome Resources curated wild-type expression

Inner labial socket

Genes expressed here (12):
- ptr-10 (SSD domain-containing protein): (Nematoda Life Stage, in situ reporter) PMID:18508862
- dpy-31 (Zinc metalloproteinase dpy-31): (Nematoda Life Stage, in situ reporter) PMID:20109220
- lev-8 (AcetylCholine Receptor): (Nematoda Life Stage, in situ reporter) PMID:15773900
- itx-1 (InTestinal NeureXin-like): (Nematoda Life Stage, in situ reporter) PMID:21055481
- pnc-1 (nicotinamidase): (Nematoda Life Stage, in situ reporter) PMID:24753121
- gsp-4 (Serine/threonine-protein phosphatase PP1-delta): (Nematoda Life Stage, in situ reporter) PMID:12670516
- inx-13 (Innexin): (Nematoda Life Stage, in situ reporter) PMID:19621339
- ets-4 (Transcription factor ets-4): (Nematoda Life Stage, in situ reporter) PMID:11175356
- inx-8 (Innexin-8): (Nematoda Life Stage, in situ reporter) PMID:19621339
- npr-10 (G-protein coupled receptors family 1 profile domain-containing protein): (Nematoda Life Stage, in situ reporter) PMID:34465863
- wrt-6 (Warthog protein 6 N-product): (Nematoda Life Stage, in situ reporter) PMID:10523520
- inx-12 (Innexin-12): (Nematoda Life Stage, in situ reporter) PMID:19621339

Identifier: WBbt:0004503
Parent terms: is a IL socket cell; part of IL sensillum ventral left; part of anterior ganglion (ant)
